CCDC112 (Homo sapiens): relations recorded in MSigDB transcription factor motif sets

CCDC112 has its expression controlled by FOXC1; FOXO4; ZEB1.